Organism: Homo sapiens
Source: Harmonizome dataset GAD Gene-Disease Associations
Set type: disease
Association: gene-disease associations curated from genetic association studies
Measurement: genetic association by data aggregation from genome-wide association and other genetic association studies

Genes (8):
- CTLA4 (cytotoxic T-lymphocyte associated protein 4)
- IKZF4 (IKAROS family zinc finger 4)
- IL2 (interleukin 2)
- IL21 (interleukin 21)
- IL2RA (interleukin 2 receptor subunit alpha)
- PRDX5 (peroxiredoxin 5)
- STX17 (syntaxin 17)
- ULBP3 (UL16 binding protein 3)

Set: alopecia areata; autoimmune diseases
disease cluster belonging to disease group immune (Genetic Association Database)
